clustering of voltage-gated sodium channels
Canis lupus familiaris, Gene Ontology annotations

The process in which voltage-gated sodium channels become localized together in high densities. In animals, nodes of Ranvier differ dramatically from internodal axonal regions in very high densities of voltage-dependent sodium (Nav) channels responsible for the rapid, inward ionic currents that produce membrane depolarization.

Identifier: GO:0045162
Synonyms: clustering of voltage gated sodium channels; clustering of voltage-dependent sodium channels; Nav channel clustering; voltage-gated sodium channel clustering
Parent terms: is a neuronal ion channel clustering
Aspect: biological process
Evidence codes: IEA electronic annotation; ISS sequence or structural similarity

Genes annotated directly (3):
- NRCAM (neuronal cell adhesion molecule): involved in, IEA
- MYOC (myocilin): involved in, ISS; IEA
- SCLT1 (sodium channel and clathrin linker 1): involved in, IEA
